regulation of translation
Drosophila melanogaster, Gene Ontology annotations

Any process that modulates the frequency, rate or extent of the chemical reactions and pathways resulting in the formation of proteins by the translation of mRNA or circRNA.

Identifier: GO:0006417
Synonyms: regulation of protein anabolism; regulation of protein biosynthesis; regulation of protein formation; regulation of protein synthesis
Parent terms: is a post-transcriptional regulation of gene expression; is a regulation of protein metabolic process
Regulates: regulates translation
Child terms with annotated genes: regulation of translational initiation (35); regulation of translational elongation (3); regulation of translational termination (3); translational readthrough (4); negative regulation of translation (88); regulation of translation in response to stress (2); positive regulation of translation (51); regulation of oskar mRNA translation (17); regulation of mitochondrial translation (8); circadian regulation of translation (1); regulation of translation at synapse (2); regulation of cytoplasmic translation (14)
Aspect: biological process
Evidence codes: IBA biological aspect of ancestor; IEA electronic annotation; IGI genetic interaction; IMP mutant phenotype; ISS sequence or structural similarity; NAS non-traceable author statement; TAS traceable author statement

Genes annotated directly (20):
- Elp2 (Elongator complex protein 2): involved in, NAS PMID:36302967
- Elp6 (Elongator complex protein 6): involved in, NAS PMID:36302967
- bol (boule): involved in, IGI with twe PMID:10559904; IEA
- okr (okra): involved in, TAS PMID:9642168
- Elp5 (Elongator complex protein 5): involved in, NAS PMID:36302967
- Elp4 (Elongator complex protein 4): involved in, NAS PMID:36302967
- Elp1 (Elongator complex protein 1): involved in, NAS PMID:36302967
- mus301 (mutagen-sensitive 301): involved in, TAS PMID:9642168
- Fmr1 (Fragile X messenger ribonucleoprotein 1): involved in, IMP PMID:15737929; IEA
- EndoU (Endoribonuclease U-specific): involved in, IMP (has input TBPH) PMID:28139767
- CG10947 (uncharacterized protein): involved in, ISS
- eIF4G1 (eukaryotic translation initiation factor 4G1): involved in, IMP (positively regulates male meiosis I) PMID:17611222
- msi (musashi): involved in, TAS PMID:12414187; IBA
- brat (brain tumor): involved in, TAS PMID:12414187
- eIF2A (eukaryotic translation initiation factor 2A): involved in, ISS
- glo (glorund): involved in, IMP PMID:16516833
- sud1 (sudestada1): involved in, IMP PMID:24550463
- Elp3 (Elongator complex protein 3): involved in, NAS PMID:36302967
- vas (vasa): involved in, TAS PMID:9642168
- spn-B (spindle B): involved in, TAS PMID:9642168

Genes annotated directly: involved in, IBA (8):
CG15914 CG17219 Cyfip l(3)80Fj mRpL1 mRpL4 peng Rbp6

Genes annotated directly: involved in, IEA (6):
- eIF2Bepsilon (eukaryotic translation initiation factor 2B subunit epsilon)
- kra (krasavietz)
- nanos (nanos)
- orb (oo18 RNA-binding protein)
- orb2 (orb2)
- Rack1 (Receptor of activated protein kinase C 1)

Complexes and other annotated entities (1):
- Elongator holoenzyme complex: involved in, NAS PMID:36302967

Further genes annotated to more specific terms (145):
cup PAN2 Zfrp8 JMJD4 mir-2b-2 Rga Pop2 mxt Dph5 BicC CG13124 mTor Atx2 Rcd-1 mir-2a-2 Paip2 Hrb27C CG7029 GAPsec CG13344 eIF2Bbeta hoip Tcs3 SLIRP2 Upf3
eIF3k bam Rheb osk spoon bru1 Not10 Syp eIF4EHP Thor AGO1 eIF4E6 Mkrn1 CG13458 eEFSec eIF3d2 bin3 CG6923 Gyf CG7857 egl eIF4E3 mir-308 mir-2c mir-960
elav CG31244 smg bsf eIF3j lark png bru2 CG15236 Top3beta eIF3a mir-1003 mir-12 larp bcd CNBP bru3 mle fs(1)K10 mRpL13 twin Not11 Rbp4 CG12384 mir-277
mir-2b-1 stau Gcn2 Hsp67Bc PQBP1 CG5726 Larp4B pAbp Unr heph Sbp2 Not3 Lrpprc2 Rbfox1 mir-2a-1 mir-ban Patr-1 aub pths Not1 Srp9 mir-14 eIF3b fest l(2)efl
tut RpL13A sip3 mir-let7 Paip1 La sqd CG1690 Dp1 Pi3K92E bgcn CG13928 Pink1 CG4612 CG7849 Hrb98DE mir-92a CG4957 Exd2 4E-T apt pum eIF3d1 mir-8 SecS
me31B eEF5 gw waw Polr3A RNaseZ mir-1006 CG11679 Sxl krimp Xbp1 HemK2 Tis11 RpL5 tyf UK114 mir-184 jub PEK mir-276a
